ossicle pre-cartilage condensation
Mus musculus, Alliance of Genome Resources curated wild-type expression

Identifier: EMAPA:35982
Parent terms: is a pre-cartilage condensation; part of middle ear
Child terms with annotated genes: incus pre-cartilage condensation (5); malleus pre-cartilage condensation (11); stapes pre-cartilage condensation (4)
Aspect: anatomical structure

Genes expressed here (6):
- Acan (aggrecan): (TS20, RNA in situ) PMID:25902370
- Cxcl12 (C-X-C motif chemokine ligand 12): (TS20, RNA in situ) PMID:32319178
- Nkx3-2 (NK3 homeobox 2): (TS20, RNA in situ) PMID:25902370; (TS20, RNA in situ) PMID:14973294
- Nog (noggin): (TS20, RNA in situ) PMID:18096605
- Sox9 (SRY (sex determining region Y)-box 9): (TS20, RNA in situ) PMID:32319178; (TS20, RNA in situ) PMID:18096605
- Tfap2a (transcription factor AP-2, alpha): (TS20, RNA in situ) PMID:32319178

Further genes annotated to more specific terms (9):
- Cytl1 (cytokine-like 1)
- Hoxa2 (homeobox A2)
- Dlx2 (distal-less homeobox 2)
- Col2a1 (collagen, type II, alpha 1)
- Ngf (nerve growth factor)
- Msx2 (msh homeobox 2)
- Msx1 (msh homeobox 1)
- Bmp4 (bone morphogenetic protein 4)
- Mir23b (microRNA 23b)
